autistic disorder
Caenorhabditis elegans, Alliance of Genome Resources disease annotations

An autism spectrum disorder that is characterized by symptoms across all three symptom domains (communication, social, restricted repetitive interests and behaviors), delayed language development, and symptom onset prior to age 3 years.

Identifier: DOID:12849
Synonyms: autism; AUTISM WITH OR WITHOUT SEIZURES; autistic behavior; AUTISTIC DISORDER OF CHILDHOOD ONSET; autistic disorders; childhood autism
Parent terms: is a autism spectrum disorder
Child terms with annotated genes: adenylosuccinase lyase deficiency (1); Timothy syndrome (1); macrocephaly-autism syndrome (1); chromosome 16p11.2 deletion syndrome, 593-kb (37); intellectual disability-severe speech delay-mild dysmorphism syndrome (1)
Evidence codes: IEA electronic annotation

Associated genes (58):
- rpl-10L (Large ribosomal subunit protein uL16): implicated via orthology, IEA based on RPL10 (Hsa), RPL10 (Sce)
- nlg-1 (Carboxylesterase type B domain-containing protein;Neuroligin-1): implicated via orthology, IEA based on NLGN1 (Hsa), NLGN3 (Hsa); IEA based on NLGN4X (Hsa)
- vab-3 (Paired box protein 6 homolog): implicated via orthology, IEA based on Pax6 (Rno)
- hsp-60 (Chaperonin homolog Hsp-60, mitochondrial;Heat shock protein 60): implicated via orthology, IEA based on HSPD1 (Hsa)
- ptr-21 (SSD domain-containing protein): implicated via orthology, IEA based on PTCHD1 (Hsa)
- ife-3 (Eukaryotic translation initiation factor 4E-3): implicated via orthology, IEA based on EIF4E (Hsa)
- ptr-4 (SSD domain-containing protein): implicated via orthology, IEA based on PTCHD1 (Hsa)
- K02F3.2 (putative calcium-binding mitochondrial carrier K02F3.2): implicated via orthology, IEA based on SLC25A12 (Hsa)
- ptr-16 (SSD domain-containing protein): implicated via orthology, IEA based on PTCHD1 (Hsa)
- jmjd-2 (Lysine-specific demethylase 4): implicated via orthology, IEA based on KDM4C (Hsa)
- gst-23 (Glutathione S-transferase): implicated via orthology, IEA based on GSTM1 (Hsa)
- gbh-2 (Trimethyllysine dioxygenase, mitochondrial): implicated via orthology, IEA based on TMLHE (Hsa)
- ptr-8 (SSD domain-containing protein): implicated via orthology, IEA based on PTCHD1 (Hsa)
- pgrn-1 (Granulins domain-containing protein): marker via orthology, IEA based on GRN (Hsa)
- ptr-17 (SSD domain-containing protein): implicated via orthology, IEA based on PTCHD1 (Hsa)
- shn-1 (Protein shank): implicated via orthology, IEA based on SHANK2 (Hsa)
- ptr-13 (SSD domain-containing protein): implicated via orthology, IEA based on PTCHD1 (Hsa)
- lgc-37 (Ligand-Gated ion Channel): marker via orthology, IEA based on GABRA4 (Hsa), GABRA5 (Hsa) | implicated via orthology, IEA based on GABRA2 (Hsa), GABRA4 (Hsa)
- ptr-11 (SSD domain-containing protein): implicated via orthology, IEA based on PTCHD1 (Hsa)
- ptr-15 (SSD domain-containing protein): implicated via orthology, IEA based on PTCHD1 (Hsa)
- mgl-3 (G-protein coupled receptors family 3 profile domain-containing protein): implicated via orthology, IEA based on GRM8 (Hsa)
- ptr-18 (Patched-related protein 18): implicated via orthology, IEA based on PTCHD1 (Hsa)
- age-1 (Phosphatidylinositol 3-kinase age-1): implicated via orthology, IEA based on PIK3CG (Hsa)
- nova-1 (K Homology domain-containing protein;KH domain-containing protein): implicated via orthology, IEA based on NOVA2 (Hsa)
- nlr-1 (Neurexin like receptor 1): implicated via orthology, IEA based on CNTNAP2 (Hsa)
- F11E6.8 (Protein kinase domain-containing protein;Serine-threonine/tyrosine-protein kinase catalytic domain-containing protein): implicated via orthology, IEA based on MET (Hsa)
- ptr-3 (SSD domain-containing protein): implicated via orthology, IEA based on PTCHD1 (Hsa)
- tph-1 (Biopterin-dependent aromatic amino acid hydroxylase family profile domain-containing protein): implicated via orthology, IEA based on TPH2 (Hsa)
- ife-1 (Eukaryotic translation initiation factor 4E-1;eIF-4F 25 kDa subunit): implicated via orthology, IEA based on EIF4E (Hsa)
- ptr-5 (SSD domain-containing protein): implicated via orthology, IEA based on PTCHD1 (Hsa)
- cest-7 (Carboxylic ester hydrolase): implicated via orthology, IEA based on NLGN4X (Hsa)
- ptr-20 (SSD domain-containing protein): implicated via orthology, IEA based on PTCHD1 (Hsa)
- let-60 (Ras protein let-60): implicated via orthology, IEA based on HRAS (Hsa)
- ptr-14 (SSD domain-containing protein): implicated via orthology, IEA based on PTCHD1 (Hsa)
- set-28 (SET domain-containing protein): implicated via orthology, IEA based on KMT2E (Hsa)
- nhx-5 (Sodium/hydrogen exchanger): implicated via orthology, IEA based on SLC9A9 (Hsa)
- gst-10 (Glutathione S-transferase P 10;glutathione transferase): implicated via orthology, IEA based on GSTM1 (Hsa)
- ZK632.14 (DNA/RNA-binding protein Alba-like domain-containing protein): marker via orthology, IEA based on RPP25 (Hsa)
- kqt-1 (Potassium voltage-gated channel subfamily KQT member 5): implicated via orthology, IEA based on KCNQ3 (Hsa)
- ceh-16 (Homeobox protein engrailed-like ceh-16): implicated via orthology, IEA based on EN2 (Hsa)
- epac-1 (Rap guanine nucleotide exchange factor 1): implicated via orthology, IEA based on RAPGEF4 (Hsa)
- dab-1 (PID domain-containing protein): marker via orthology, IEA based on DAB1 (Hsa)
- unc-49 (Gamma-aminobutyric acid receptor subunit beta;Neur_chan_memb domain-containing protein;Neurotransmitter-gated ion-channel ligand-binding domain-containing protein;Neurotransmitter-gated ion-channel transmembrane domain-containing protein;uncharacterized protein): implicated via orthology, IEA based on GABRB1 (Hsa), GABRR2 (Hsa) | marker via orthology, IEA based on GABRB1 (Hsa)
- ptr-12 (SSD domain-containing protein): implicated via orthology, IEA based on PTCHD1 (Hsa)
- ife-5 (Eukaryotic translation initiation factor 4E-5): implicated via orthology, IEA based on EIF4E (Hsa)
- lam-1 (Laminin subunit beta-1): implicated via orthology, IEA based on LAMB1 (Hsa)
- lgc-36 (Ligand-Gated ion Channel): marker via orthology, IEA based on GABRA4 (Hsa), GABRA5 (Hsa) | implicated via orthology, IEA based on GABRA2 (Hsa), GABRA4 (Hsa)
- metr-1 (putative methionine synthase): implicated via orthology, IEA based on MTR (Hsa)
- mod-5 (Transporter): implicated via orthology, IEA based on SLC6A4 (Hsa)
- fkh-7 (Fork-head domain-containing protein): implicated via orthology, IEA based on FOXP2 (Hsa)
- snb-1 (Synaptobrevin-1): implicated via orthology, IEA based on VAMP2 (Hsa)
- ceh-13 (Homeobox protein ceh-13): implicated via orthology, IEA based on HOXA1 (Hsa)
- ife-2 (Eukaryotic translation initiation factor 4E-2): implicated via orthology, IEA based on EIF4E (Hsa)
- ptr-22 (SSD domain-containing protein): implicated via orthology, IEA based on PTCHD1 (Hsa)
- unc-44 (AO66 ankyrin;Ankyrin-2;Trans-sialidase;UNC-44;ZU5 domain-containing protein): implicated via orthology, IEA based on Ank2 (Mmu)
- gldi-2 (EGF-like domain-containing protein): marker via orthology, IEA based on VLDLR (Hsa)
- gab-1 (Gamma-aminobutyric acid receptor subunit beta): implicated via orthology, IEA based on GABRB1 (Hsa), GABRB2 (Hsa) | marker via orthology, IEA based on GABRB1 (Hsa)
- met-2 (Histone-lysine N-methyltransferase met-2): implicated via orthology, IEA based on SETDB1 (Hsa)

Further genes annotated to more specific terms (40):
K02F6.8, K09A9.6, ZC239.14, pph-4.2, ZC239.17, ZC239.15, klp-11, cor-1, tufm-1, sdz-35, egl-19, T08G3.13, aldo-2, F22E5.8, B0281.6, rbf-1, C40A11.3, mpk-1, C40A11.4, ZC239.4, C40A11.7, F22E5.6, pisy-1, daf-18, B0281.5,
C40A11.2, K02F6.5, kin-18, F22E5.12, adsl-1, aldo-1, ZC239.16, atx-2, T05E12.3, pph-4.1, agns-1, F37A8.5, C40A11.6, ZC239.3, ZC239.5
